# Mismatch Repair R-HSA-5358508

Organism: Homo sapiens
Source: Enrichr library Reactome 2022
Set type: genes taking part in a curated pathway
Resource: https://reactome.org/download-data

Genes (15):
EXO1, LRIG1, MLH1, MSH2, MSH3, MSH6, PCNA, PMS2, POLD1, POLD2, POLD3, POLD4, POLR1A, POLR1B, RPA3
